Disease: spermatogenic failure 10
Species: Homo sapiens
Database: GenCC gene-disease validity submissions
Identifier: MONDO:0013901

Genes (1):
- SEPTIN12 (septin 12): limited (autosomal dominant, Labcorp Genetics (formerly Invitae)) PMID:20801438 PMID:22116646
